ZNF224 (zinc finger protein 224)
Homo sapiens, ChEA3 tissue library, colon

Content: genes co-expressed with the factor in samples of this tissue

Co-expressed genes (300):
ZNF83, KLF8, ZNF37BP, SZT2, ALPK1, PGBD2, PLEKHA5, ZNF493, PLEKHA1, S100PBP, TRMT9B, PAN3, ZNF234, NFX1, ZFP14, TIGD1, ZNF780A, CFAP69, DMAC2L, AKR1B15, HTRA4, SPATA6L, CATSPER2, FBXO15, ZNF419,
CCDC169, ZNF333, KLRD1, SPTLC3, TRAPPC3L, PARP15, ERVW-1, FGF13, TCAF2, POU5F2, CLN5, LINC02898, PRDM5, ZNF44, TOGARAM2, CCDC144A, CYB5R5, SCAND2P, CFLAR, ASPA, ADAM32, KCNMB3, ZSCAN30, SLC15A2, AP002962.1,
CFAP251, SRD5A1, ZNF559, YWHAQP5, EPPIN, TECRL, TPH2, ZNF542P, ZNF562, ZNF774, SLC1A6, PDE6A, MAGI2, EFCAB6, TCTN1, KIR3DX1, ZC3H11D, NPHP3, ZNF445, NXNL2, KCNB1, FRK, TTC34, HTN1, ZNF225,
TMC2, PCDHA4, ZNF675, FBXL20, NTRK3, ZNF471, ZNF480, MCF2L2, SCYL3, GK5, UNC80, CEP43, AC008072.1, AP003068.18, UNC13C, AVL9, PUS7L, LCLAT1, GPR137C, FAM228B, TMEM213, INTU, XAF1, ZNF285, CHRM5,
CASP14, MDM4, CEP126, CTD-2206N4.4, CYP46A1, POTEC, RP11-386I23.1, C2CD3, PDE4DIP, CACNB4, ACOT11, CCDC125, CSMD3, PIK3C3, CPAMD8, CTCFL, GALR1, CCDC122, SSTR2, RP11-484L7.2, SLITRK5, TEX35, CLLU1, COL28A1, TRIM56,
RPS4XP5, SLFN12L, CTD-2554C21.2, LPIN3, ANKRD20A8P, OPRM1, AP006285.1, AP006285.2, IQCF3, SCRG1, ABCA9, TMPRSS11B, RP11-453N18.1, NOPCHAP1, ZNF527, AC000367.1, SCART1, HNRNPA1P54, CACNA1A, SUCLG2P4, ZKSCAN3, GCSAML, KYNU, DNMT3A, LPIN1,
LDHAL6CP, FAM241A, CCDC30, CNR2, CCL16, GLIPR1L2, ADAMTS16, DNAH7, EFCAB3, GLB1L3, PTGR3, ZNF667, RGSL1, RP11-402K9.1, CFAP221, KCNV1, CDK4P1, SULT1C5P, GTF2IP7, KRTAP9-6, GYG2P1, CCDC144BP, FNTA, TEX9, RP5-1000K24.2,
OLA1P3, L2HGDH, ZNF626, SLC30A8, ZDHHC15, RP11-574M7.1, APOL4, DAPK2, RP11-749H20.3, GRM6, TMEM106B, NEGR1, RNF125, LRRC69, PLA2G2C, WHAMMP2, ZNF26, KCNH5, AL023806.1, PPP5D1P, RP11-169L17.3, ANKRD20A3P, CTD-2062F14.2, ZNF549, ZNF826P,
DYNAP, ZNF37A, CD300LD, ATAD3C, STK31, ZNF891, KCNC4, PGBD4, PINLYP, RP11-99A14.1, BTBD7P1, USP8, ZFP82, KIF6, ZFP42, ANKRD20A19P, PRDM7, C2orf92, OR11A1, RP11-358L22.2, CYP4F8, L3MBTL4, RP11-597D13.7, TRAPPC12, ALG10B,
ARHGAP28, ZNF320, ZNF101, MTCO3P21, TP63, AC009060.1, EYS, CFAP107, ZNF765, ATP5F1AP10, CSPG4P12, ZNF382, NEK5, PDE11A, PNLIPRP1, HYDIN, RP11-9J18.1, KCNA7, FAM227A, FBXW12, ZP2, ABCC9, HTN3, RPAP2, RILPL1,
AL354822.1, ZNF611, COL19A1, MGAT4C, SLC7A14, MPV17L, CYP1A2, MIPOL1, RDH16, FAM186A, SLC16A7, KIN, PTPRT, HRH4, CTSLP2, AC073333.1, GRM1, PKD1L2, TET1P1, CLK3, APELA, DRC8, DRC7, GTF2IRD2, EML6,
RP11-203I2.2, CRPPA, SLC4A5, TPTE, MORN3, TTC7B, LRRC37A2, STK33, CPN2, TPTE2P2, ORC4, MTRFR, USH2A, RP11-526D8.7, FAM47E, AC004076.7, ORC6, ZNF670-ZNF695, ZNF605, ZNF99, RAX2, SLC16A10, RP11-44F14.1, C2orf81, GPALPP1
